Organism: Homo sapiens
Source: Harmonizome dataset HMDB Metabolites of Enzymes
Set type: metabolite
Association: protein-metabolite associations by manual literature curation
Measurement: association by literature curation

Genes (64):
- GM2A (ganglioside GM2 activator)
- GALC (galactosylceramidase)
- SMPD4 (sphingomyelin phosphodiesterase 4)
- GLTPD2 (glycolipid transfer protein domain containing 2)
- ACER1 (alkaline ceramidase 1)
- PLEKHA8P1 (pleckstrin homology domain containing A8 pseudogene 1)
- GBA1 (glucosylceramidase beta 1)
- KLRB1 (killer cell lectin like receptor B1)
- PIGB (phosphatidylinositol glycan anchor biosynthesis class B)
- PIGP (phosphatidylinositol glycan anchor biosynthesis class P)
- PIGK (phosphatidylinositol glycan anchor biosynthesis class K)
- SMPD3 (sphingomyelin phosphodiesterase 3)
- ENPP7 (ectonucleotide pyrophosphatase/phosphodiesterase 7)
- B3GNT5 (UDP-GlcNAc:betaGal beta-1,3-N-acetylglucosaminyltransferase 5)
- PIGL (phosphatidylinositol glycan anchor biosynthesis class L)
- CD1D (CD1d molecule)
- PIGH (phosphatidylinositol glycan anchor biosynthesis class H)
- ABCA7 (ATP binding cassette subfamily A member 7)
- CERK (ceramide kinase)
- PIGC (phosphatidylinositol glycan anchor biosynthesis class C)
- CD1B (CD1b molecule)
- PIGW (phosphatidylinositol glycan anchor biosynthesis class W)
- PIGF (phosphatidylinositol glycan anchor biosynthesis class F)
- PIGV (phosphatidylinositol glycan anchor biosynthesis class V)
- CERS5 (ceramide synthase 5)
- GLTP (glycolipid transfer protein)
- SPHK1 (sphingosine kinase 1)
- PIGU (phosphatidylinositol glycan anchor biosynthesis class U)
- ACER2 (alkaline ceramidase 2)
- PIGY (phosphatidylinositol glycan anchor biosynthesis class Y)
- SMPD1 (sphingomyelin phosphodiesterase 1)
- ASAH1 (N-acylsphingosine amidohydrolase 1)
- CERS1 (ceramide synthase 1)
- SGPL1 (sphingosine-1-phosphate lyase 1)
- CERT1 (ceramide transporter 1)
- PLEKHA8 (pleckstrin homology domain containing A8)
- LBP (lipopolysaccharide binding protein)
- PIGM (phosphatidylinositol glycan anchor biosynthesis class M)
- UGCG (UDP-glucose ceramide glucosyltransferase)
- SMPD2 (sphingomyelin phosphodiesterase 2)
- PIGZ (phosphatidylinositol glycan anchor biosynthesis class Z (Gwada blood group))
- B3GALT5 (beta-1,3-galactosyltransferase 5)
- PIGG (phosphatidylinositol glycan anchor biosynthesis class G (EMM blood group))
- PIGT (phosphatidylinositol glycan anchor biosynthesis class T)
- NPC2 (NPC intracellular cholesterol transporter 2)
- PIGA (phosphatidylinositol glycan anchor biosynthesis class A)
- UGT8 (UDP glycosyltransferase 8)
- ASAH2 (N-acylsphingosine amidohydrolase 2)
- GBA2 (glucosylceramidase beta 2)
- SGMS1 (sphingomyelin synthase 1)
- CD1C (CD1c molecule)
- PIGS (phosphatidylinositol glycan anchor biosynthesis class S)
- PIGQ (phosphatidylinositol glycan anchor biosynthesis class Q)
- CD1E (CD1e molecule)
- PIGO (phosphatidylinositol glycan anchor biosynthesis class O)
- NSMAF (neutral sphingomyelinase activation associated factor)
- CPTP (ceramide-1-phosphate transfer protein)
- CD1A (CD1a molecule)
- GBGT1 (globoside alpha-1,3-N-acetylgalactosaminyltransferase 1 (FORS blood group))
- PIGX (phosphatidylinositol glycan anchor biosynthesis class X)
- PIGN (phosphatidylinositol glycan anchor biosynthesis class N)
- GPAA1 (glycosylphosphatidylinositol anchor attachment 1)
- ASAH2B (N-acylsphingosine amidohydrolase 2B)
- SGMS2 (sphingomyelin synthase 2)

Gene set: Cer(d18:0/23:0)
Link: http://www.hmdb.ca/metabolites/HMDB11767
